# CCCGUCC

Organism: Mus musculus
Source: miEAA, miRBase Seed family mature

microRNAs (1):
mmu-miR-1247-5p
